# collecting duct development

Organism: Homo sapiens
Source: Harmonizome dataset GO Biological Process Annotations 2015
Set type: biological process

The process whose specific outcome is the progression of a collecting duct over time, from its formation to the mature structure. The collecting duct responds to vasopressin and aldosterone to regulate water, electrolyte and acid-base balance. It is the final common path through which urine flows before entering the ureter and then emptying into the bladder. (Gene Ontology, GO_0072044)

Genes (11):
- TFAP2B (transcription factor AP-2 beta)
- WNT9B (Wnt family member 9B)
- PAX2 (paired box 2)
- AQP2 (aquaporin 2)
- NOTCH1 (notch receptor 1)
- PKD1 (polycystin 1, transient receptor potential channel interacting)
- BMP4 (bone morphogenetic protein 4)
- CALB1 (calbindin 1)
- DACT2 (dishevelled binding antagonist of beta catenin 2)
- WNT7B (Wnt family member 7B)
- DLG5 (discs large MAGUK scaffold protein 5)

Link: http://amigo.geneontology.org/amigo/term/GO:0072044
